# Wnt signaling pathway, planar cell polarity pathway

Organism: Xenopus tropicalis
Source: Gene Ontology annotations
Aspect: biological process
Evidence codes: IBA biological aspect of ancestor; IEA electronic annotation

A type of non-canonical Wnt signaling pathway in which Wnt binding to its receptor on the surface of a target cell results in the activation small G proteins such as Rho, Rac, and Cdc42 which, in turn activate effectors, including C-Jun N-terminal kinase (JNK) and Rho kinase (Rok). The signaling ends with change in the transcription of target genes and/or reorganisation of the cytoskeleton.

Genes annotated directly (2):
- ryk (receptor like tyrosine kinase): acts upstream of or within, IEA
- vangl2 (VANGL planar cell polarity protein 2): involved in, IBA

Identifier: GO:0060071
Synonyms: PCP pathway; planar cell polarity pathway; Wnt receptor signaling pathway, planar cell polarity pathway; Wnt receptor signalling pathway, planar cell polarity pathway; Wnt-activated signaling pathway, planar cell polarity pathway
Parent terms: is a non-canonical Wnt signaling pathway
